Organism: Mus musculus
Source: TransmiR v3, literature

Activated microRNAs (2):
- mmu-mir-132: PMID 25217442
- mmu-mir-212: PMID 25217442

Transcription factor: Crebbp (CREB binding protein)
